Organism: Mus musculus
Source: Enrichr library Allen Brain Atlas
Set type: genes expressed above or below the brain average in a brain structure
Resource: http://www.brain-map.org/

Up-regulated or higher (301):
Lnx1, Vmp1, Col19a1, Slc30a7, Ier3, Gpd2, Efhd2, Pon3, D130043K22Rik, Mmadhc, Usp10, Nexn, Med10, Akap6, Myo9b, Mical3, Rusc2, Ssh1, Wnt10a, Serpini2, Ppm1l, Nudt14, Zfp830, Krt80, Commd4,
Stac2, Xkr7, Srr, Insig2, B3gat2, Tpd52, Ide, Stim2, Akirin1, Pou5f2, Scn11a, Cpa5, Osbp, CCL21, Arhgef25, Samd4b, Mms19, Disc1, Znhit2, Gng2, Rnf130, Niban1, Slc35f3, Prickle1, Hace1,
Polr3h, Fbxl3, Gpr21, Cldn17, Slc49a4, Zfp637, C9ORF3, Stub1, Myl4, Galnt14, Ash1l, C16ORF92, Plekha2, Pou2f2, Dus4l, Mocs2, St14, Rxfp1, Leng9, Zfp281, Elk3, Arx, Rell1, Pir, Lrfn2,
Atp6v1h, Csnk2a1, Moap1, Lrrc57, Pak5, Ift56, Rab26, Paics, St6gal2, Cdh18, Sh3gl3, Ephb6, Prpf39, Il17ra, Adam10, Gas2l3, Col24a1, Psph, KIAA1462, Hgf, 4833439L19Rik, Nagk, Hs3st2, Thoc3, Actn4,
Sytl2, Ppfia3, Tanc2, Add1, Ypel3, Ankra2, Kcnj6, Gng12, Naa25, Tmem160, Tmem247, Psmd7, Alkbh8, Serinc2, Eloc, Slc25a44, Entpd5, Gbp5, Khdrbs3, Abtb1, Tax1bp1, Polr2k, Aco1, C21ORF59, Kcnk2,
Lrrc55, Gjb4, Vps72, Grpr, Mindy4, Nudcd3, ADSS, Smap1, Mrpl37, Nptx1, Cav2, Syt12, Clspn, Zmat5, Dnttip2, Zw10, Ptgs1, Rarb, C10ORF90, Dkk3, Abl1, Ddx27, Pkdrej, Tle4, Pax4,
Tpbg, Kctd11, Arhgap25, Pik3r1, Afg1l, Dusp3, Lyst, Ppp6c, Chst4, Kctd10, Muc20, Apbb1, Top2b, Utp25, Ttc7, Pik3r5, Htr2a, P4ha3, Ssbp3, Plaur, Igsf21, CHST6, Cenpb, Cuzd1, Pdrg1,
Cxxc5, Nanos2, Actr2, LOC100129361, Lasp1, Cyrib, Asah1, Rnf6, Ndst1, Ocrl, Dut, Mrpl4, Sel1l, Sdk1, Fat3, Ppp1r3f, Cwh43, Spire1, Rmnd1, Ppid, Rad18, Zfp366, Atoh8, Ilf2, Blnk,
Rufy4, Cmklr1, Dock3, Chsy3, Chmp1a, Ppwd1, Pop4, Gpcpd1, Ppt1, Cryzl1, Angel2, Larp1, Chrnd, Pde7b, Wdr4, Efna1, Epn2, Hes1, Hnmt, Prokr1, P4ha1, Ndfip2, Rp9, Slc30a4, Slitrk5,
Mef2b, Vps8, Txndc15, Gfra2, Tnr, Ccdc81, C6ORF203, Tlx2, Slc10a2, Lpcat3, Dab2ip, Pcdha12, B4galt6, Scyl1, Vps53, Pdgfa, Mtpn, Gnb4, Clec7a, Hint2, Cab39, Rbsn, Zc3h6, Npepl1, Satb2,
Jdp2, Polr2f, Dolpp1, ZNF226, Slc37a1, Foxo3, Cdipt, Myof, Pkd1l1, Grm3, Rock2, Tmem196, Bnip3, Arid3b, Brd7, Tbrg1, Inppl1, Phyh, Tyrobp, Zdhhc9, Septin7, Marchf5, Pdlim1, Zc3h14, Kcnt2,
Afap1l1, Sgtb, Ager, Cnpy4, Cyld, Ppp1ca, Snrpb2, B3gnt2, Ndufc2, E2f3, B3galt1, Cdk15, Timm8b, Acbd6, Prkag1, Chit1, Slc1a2, Pdia5, C11ORF57, Cwc22, Cacnb4, Trhde, Lamb3, Gdf5, Atxn7l3b,
Meaf6

Down-regulated or lower (300):
Abcc6 Actr5 Adad2 Adam11 Adcy7 Adgre5 Agtrap Ahcyl2 Aldh9a1 Amigo2 Amy2b Apeh Aqp4 Arhgap6 Arhgef40 Arrdc1 Asb9 Atp13a4 Atp5pf Avil Axin1 Baiap3 Bicc1 Bpifa1 Btd
C16ORF62 C19ORF38 C1ql2 C2 C21ORF62 C2ORF61 Cachd1 Capn9 Caprin2 Carmil3 Ccdc137 Ccnb1 Cd200r1 Cd320 Cd74 Cd83 Cdh23 Cdh3 Cdhr2 Cdkl1 Cgrrf1 Chad Chd7 Chpt1 Chrm5
Chtf18 Cldn12 Clic6 Cln6 Clptm1l Clrn3 Cmklr2 Cmtm8 Col9a1 Cp Creb3l1 Crlf2 Csf2ra Cyb561d2 Cyp1b1 CYP2C18 Decr1 Dera Dlk1 Dppa4 Dpyd Dpysl3 Edn2 Efemp2 Elf2
Elof1 Emp1 Eomes Epo Epyc Eras Erich6b Fam124b Fam170b Fam89b Fbxl13 Fbxl4 Fchsd2 Fgd1 Fgfr1 Fpgs Frrs1 Ftcd Fuz Fzd8 Gabrp Get1 Gjb5 Gjb6 Glp1r
Glra1 Glra3 Gmps Gnat1 Gpc4 Gpc5 Gpn3 Grb10 Hdc Hectd3 Hepacam2 Higd1a Hjv Hmgcs2 Hopx Hormad1 Htr2c Hyal1 Icmt Igf2 Il13ra1 Il17rb Il17rc Il27ra Insl5
Isl1 Itga2 Itih3 Jarid2 Junb Jund Kcnb2 Kcnd3 Kcne3 Kcnh8 Kcnj16 Kirrel2 Klf2 Klhl34 Krcc1 Krt14 Krt81 Letmd1 Lhfpl3 Lhx5 Lilrb4a Lmbr1l Lmx1b Lpar6 Lrat
Lrig1 Lsm5 Mageh1 Mapkap1 Masp2 Mc3r Mcc Mcm8 Med8 Mfng Mfsd2a Mgmt Mgp Micall2 Mill2 Mki67 Mlc1 Mmp15 Mmp7 Mogat2 Mrap2 Ms4a7 Mtm1 Mycbpap Myl9
Mylk N4bp2 NAT6 Neu2 Nr2e3 Nrg4 Nudcd2 Odf2l Odf4 Or4n5 Orai1 P2rx6 Pafah1b3 Pah Palb2 Pank2 Parp10 Pcsk4 Pdcl2 Pde1c Pglyrp1 Pigt Pla2g12a Pla2g7 Pla2r1
Plcd1 Pnck Pou4f1 Ppih Ppp1r27 Ppp2r2b Ppp4c Prrx2 Rab39a Rbp1 Rec8 Rfx3 Rgs3 Riok1 Rpl3l Rreb1 Sass6 Scara5 Scarb1 Sdc4 Serpinf1 Serping1 Sft2d2 Sh2b2 Shd
Slc10a7 Slc13a3 Slc15a3 Slc17a2 Slc17a6 Slc18a2 Slc22a12 Slc22a13 Slc25a24 Slc26a5 Slc29a4 Slc2a4 Slc35a3 Slc38a4 Slc39a12 Slc44a4 Slc6a12 Smad6 Smoc1 Smpd2 Smtn Sntb1 Snx22 Sox13 Sparc
Spint2 Stat1 Stat3 Styxl1 Sult6b1 Suox Suv39h2 Syne2 Tacr3 Tbc1d25 Polk Tfpi Thumpd1 Tigd2 Timp1 Tinagl1 Tjp3 Tmem106c Tmem14c Tmtc4 Tmub1 Tmx1 Trim56 Tshb Tspan8
Tst Ttc4 Tube1 Txnip Unc13c Ung Upk1b Usp50 Utf1 Vat1l Vav1 Vsig10 Vsx2 Vwa5a Vwce Wbp2nl Wdr31 Wnt2b Zbtb41 Zbtb49 Zcrb1 Zfp263 Zfp423 Zfp521 Zng1

Gene set: layer 6 of InsCx
